Gene set: GOBP_DOPAMINE_SECRETION
Species: Mus musculus
Database: MSigDB 2026.2.Mm, GO biological process
Description: dopamine secretion
Exact source: GO:0014046

Members (43):
- Prkcb (protein kinase C, beta)
- Xlr4a (X-linked lymphocyte-regulated 4A)
- Comt (catechol-O-methyltransferase)
- Chrnb2 (cholinergic receptor nicotinic beta 2 subunit)
- Tgm2 (transglutaminase 2, C polypeptide)
- Abat (4-aminobutyrate aminotransferase)
- Drd2 (dopamine receptor D2)
- Chrna6 (cholinergic receptor, nicotinic, alpha polypeptide 6)
- Htr1b (5-hydroxytryptamine (serotonin) receptor 1B)
- Stx1a (syntaxin 1A (brain))
- Chrna4 (cholinergic receptor, nicotinic, alpha polypeptide 4)
- Dtnbp1 (dystrobrevin binding protein 1)
- Syt1 (synaptotagmin I)
- Xlr4b (X-linked lymphocyte-regulated 4B)
- Gabbr1 (gamma-aminobutyric acid type B receptor subunit 1)
- Sncg (synuclein, gamma)
- Drd3 (dopamine receptor D3)
- Rab3a (RAB3A, member RAS oncogene family)
- Myo5a (myosin VA)
- Syt7 (synaptotagmin VII)
- Grm2 (glutamate receptor, metabotropic 2)
- Rtn4 (reticulon 4)
- Oprk1 (opioid receptor, kappa 1)
- Snca (synuclein, alpha)
- Oprl1 (opioid receptor-like 1)
- Htr2a (5-hydroxytryptamine (serotonin) receptor 2A)
- Syt4 (synaptotagmin IV)
- Htr6 (5-hydroxytryptamine (serotonin) receptor 6)
- Cxcl12 (C-X-C motif chemokine ligand 12)
- Pink1 (PTEN induced putative kinase 1)
- Chrm5 (cholinergic receptor, muscarinic 5)
- Grm5 (glutamate receptor, metabotropic 5)
- Syt11 (synaptotagmin XI)
- Pnoc (prepronociceptin)
- Hc (hemolytic complement)
- Kpna4 (karyopherin subunit alpha 4)
- Slc18a2 (solute carrier family 18 (vesicular monoamine), member 2)
- Pcp4 (Purkinje cell protein 4)
- Gnat1 (G protein subunit alpha transducin 1)
- Kcna2 (potassium voltage-gated channel, shaker-related subfamily, member 2)
- Cnr1 (cannabinoid receptor 1)
- Entpd1 (ectonucleoside triphosphate diphosphohydrolase 1)
- Slc18a1 (solute carrier family 18 (vesicular monoamine), member 1)
